heterochromatin
Gallus gallus, Gene Ontology annotations

A compact and highly condensed form of chromatin that is refractory to transcription.

Identifier: GO:0000792
Synonyms: transcriptionally inactive chromatin; transcriptionally silent chromatin
Parent terms: is a chromatin
Child terms with annotated genes: sex chromatin (3); pericentric heterochromatin (20); rDNA heterochromatin (3)
Aspect: cellular component
Evidence codes: IBA biological aspect of ancestor; IDA direct assay; IEA electronic annotation; ISS sequence or structural similarity

Genes annotated directly (8):
- TOP2B (topoisomerase (DNA) II beta): colocalizes with, IEA
- CBX1 (chromobox 1): is active in, IEA | located in, IEA
- PSIP1 (PC4 and SFRS1 interacting protein 1): located in, ISS
- PPHLN1 (periphilin 1): is active in, IEA
- TOP2A (topoisomerase (DNA) II alpha): located in, IDA PMID:11453553
- DNMT1 (DNA methyltransferase 1): is active in, IEA; ISS | located in, IEA
- CBX5 (chromobox 5): is active in, IEA | located in, IEA
- ASB7 (ankyrin repeat and SOCS box containing 7): is active in, IEA

Genes annotated directly: located in, IEA (17):
ANAPC7, ATRX, BEND3, CBX3, CBX8, CHD5, DNMT3A, EME1, HDAC1, MBD3, MORC1, SALL1, SATB1, SIRT1, SMARCAD1, UHRF1, ZBTB18

Genes annotated directly: is active in, IBA | located in, IEA (6):
CBX2 TASOR WDR76 ORC2 TNKS1BP1 MPHOSPH8

Shown not to apply (1):
- TOP2B : located in, IDA PMID:11453553

Further genes annotated to more specific terms (20):
- G2E3 (G2/M-phase specific E3 ubiquitin protein ligase)
- BAZ1A (bromodomain adjacent to zinc finger domain 1A)
- GLTSCR2 (glioma tumor suppressor candidate region gene 2)
- SUZ12 (SUZ12 polycomb repressive complex 2 subunit)
- LRWD1 (leucine rich repeats and WD repeat domain containing 1)
- ESCO2 (establishment of sister chromatid cohesion N-acetyltransferase 2)
- BAZ1B (bromodomain adjacent to zinc finger domain 1B)
- BAZ2A (bromodomain adjacent to zinc finger domain 2A)
- SUV39H2 (suppressor of variegation 3-9 homolog 2)
- NCAPD3 (non-SMC condensin II complex subunit D3)
- ZNF618 (zinc finger protein 618)
- PHC1 (polyhomeotic homolog 1)
- IKZF1 (IKAROS family zinc finger 1)
- KDM4C (lysine demethylase 4C)
- SMARCA5 (SWI/SNF related, matrix associated, actin dependent regulator of chromatin, subfamily a, member 5)
- KDM4A (lysine demethylase 4A)
- EED (embryonic ectoderm development)
- INCENP (inner centromere protein)
- HELLS (helicase, lymphoid-specific)
- KDM4B (lysine demethylase 4B)
